Organism: Homo sapiens
Source: Gene Ontology annotations
Aspect: biological process
Evidence codes: IBA biological aspect of ancestor; IDA direct assay; IEA electronic annotation; IMP mutant phenotype

Genes annotated directly (5):
- MYO9B (myosin IXB): involved in, IBA
- ITGB1 (integrin subunit beta 1): involved in, IEA
- WASF1 (WASP family member 1): involved in, IMP PMID:29961568
- SNX2 (sorting nexin 2): involved in, IDA PMID:20604901; IEA
- SNX1 (sorting nexin 1): involved in, IDA PMID:20604901; IEA

GO term: lamellipodium morphogenesis
A process that is carried out at the cellular level and in which the structure of a lamellipodium is organized.
Identifier: GO:0072673
Parent terms: is a lamellipodium organization; is a plasma membrane bounded cell projection morphogenesis
